Organism: Mus musculus
Source: Mouse Genome Informatics, Mammalian Phenotype annotations of single-gene genotypes

Genes whose perturbation gives this phenotype (1):
- Ets2 (Ets proto-oncogene 2, transcription factor): Ets2<tm1Rgo>/Ets2<tm1Rgo> PMID:9573048

Phenotype: increased curvature of awl hairs
greater bending arch of the awl hairs
Identifier: MP:0000401
Parent terms: is a increased curvature of hairs; is a abnormal awl hair morphology
